Organism: Gallus gallus
Source: Gene Ontology annotations
Aspect: molecular function
Evidence codes: IBA biological aspect of ancestor; IEA electronic annotation

Genes annotated directly (3):
- PEX6 (peroxisomal biogenesis factor 6): enables, IEA
- PEX1 (peroxisomal biogenesis factor 1): enables, IEA
- ATP13A1 (ATPase 13A1): enables, IBA; IEA

GO term: membrane protein dislocase activity
The activity of removing a protein from a membrane, by binding to a transmembrane helical fragment of a tail-anchored protein and releasing it from the the hydrophobic region of one or both lipid bilayers. The reaction is driven by ATP hydrolysis.
Identifier: GO:0140567
Parent terms: is a protein carrier activity; is a ATP-dependent activity
